Organism: Caenorhabditis elegans
Source: Gene Ontology annotations
Aspect: cellular component
Evidence codes: EXP inferred from experiment; IBA biological aspect of ancestor; IDA direct assay; IEA electronic annotation; ISS sequence or structural similarity; TAS traceable author statement

Genes annotated directly (17):
- casy-1 (Calsyntenin C-terminal domain-containing protein;Secreted calsyntenin-1): located in, EXP PMID:25035490; IEA
- exl-1 (Chloride intracellular channel exl-1): located in, IDA PMID:16737711; IEA
- fut-1 (Alpha-(1,3)-fucosyltransferase fut-1): located in, TAS PMID:9675224
- maa-1 (ACB domain-containing protein): located in, IDA PMID:16870706
- mig-14 (Protein wntless homolog): located in, EXP PMID:18160347; EXP PMID:19763082; IEA
- mig-23 (Nucleoside-diphosphatase mig-23): located in, IEA; ISS PMID:14688791
- nstp-10 (GDP-fucose transporter;Sugar phosphate transporter domain-containing protein): is active in, IBA | located in, EXP PMID:11326279; IEA
- nstp-4 (UDP-N-acetylglucosamine/UDP-N-acetylgalactosaminetransporter nstp-4): is active in, IBA | located in, IDA PMID:17060606; IEA; ISS
- pgap-2 (Post-GPI attachment to proteins factor 2): located in, IEA; ISS
- rab-10 (Ras-related protein Rab-10): located in, EXP PMID:16394106; EXP PMID:26394140; IEA
- rab-11.1 (Ras-related protein rab-11.1): located in, EXP PMID:18765566; EXP PMID:26506309; IEA
- rei-1 (Guanine nucleotide exchange factor rei-1): is active in, IBA | located in, EXP PMID:26506309; IEA
- rnf-121 (E3 ubiquitin ligase rnf-121): is active in, IBA | located in, IDA PMID:20357004; IEA
- sms-1 (Phosphatidylcholine:ceramide cholinephosphotransferase 1): is active in, IBA | located in, IEA; ISS PMID:14685263
- srf-3 (UDP-galactose/UDP-N-acetylglucosamine transporter srf-3): is active in, IBA | located in, IDA PMID:15123614; IEA
- unc-50 (Protein unc-50): is active in, IBA | located in, IDA PMID:17853888; IEA
- W02F12.2 (Alkaline ceramidase): located in, ISS

Genes annotated directly: is active in, IBA (39):
aex-5, aman-2, aman-3, bli-4, bus-12, C31H2.4, C34D4.4, dhhc-14, ergi-1, ergi-3, F30F8.10, F53B1.2, hpd-1, hut-1, ile-1, kpc-1, M01F1.9, mans-2, nstp-1, nstp-2, nstp-9, pmr-1, R12B2.2, rabr-3, rabr-4,
rei-2, rer-1, rfgp-1, sec-22, sly-1, sms-2, sms-3, sms-5, sqv-8, syx-5, unc-108, vps-45, Y41E3.7, Y47G6A.7

Genes annotated directly: located in, ISS; IEA (11):
arf-1 cogc-4 dhcr-24 eas-1 famk-1 gly-13 hst-2 memb-1 rib-2 tpst-1 warf-1

Genes annotated directly: located in, IEA (70):
sel-12, Y47G6A.18, rab-30, Y42H9AR.1, gly-7, cogc-6, syx-16, swt-1, gly-9, snx-3, gly-5, unc-69, W02D9.2, swt-2, Y60A3A.19, Y7A5A.1, rfgp-2, pen-2, scp-1, gly-8, hst-1, K07F5.22, gly-2, bus-24, emc-5,
T23B12.5, F36H9.5, popl-7, F32D8.14, sec-24.2, gly-12, copb-1, zipt-9, C14B9.3, cav-1, lge-1, arf-5, cav-2, gly-3, odr-4, cope-1, chst-1, gly-14, ykt-6, ntp-1, swt-3, hop-1, copz-1, copb-2, sel-9,
gly-11, copa-1, cogc-3, uso-1, cogc-2, cogc-8, sqv-6, cone-1, gly-6, copd-1, gly-4, gopc-1, F49E12.12, swt-4, Y38F1A.8, sec-16A.2, gly-10, wee-1.3, cogc-1, ZK185.4

Genes annotated directly: is active in, IBA | located in, IEA (43):
- B0024.15 (Hexosyltransferase)
- bre-2 (Beta-1,3-galactosyltransferase bre-2;Hexosyltransferase)
- bre-5 (Beta-1,3-galactosyltransferase bre-5;Hexosyltransferase)
- bus-17 (Hexosyltransferase)
- bus-2 (Hexosyltransferase)
- C47F8.3 (Hexosyltransferase)
- C47F8.5 (Hexosyltransferase)
- C47F8.6 (Hexosyltransferase)
- C54C8.3 (Hexosyltransferase)
- copg-1 (Coatomer subunit gamma;putative coatomer subunit gamma)
- E03H4.11 (Hexosyltransferase)
- F14B6.4 (Hexosyltransferase)
- F14B6.6 (Hexosyltransferase)
- F14E5.2
- F35C11.4 (uncharacterized protein)
- F48F7.3 (Hexosyltransferase)
- glct-1 (Galactosylgalactosylxylosylprotein 3-beta-glucuronosyltransferase)
- glct-2 (Galactosylgalactosylxylosylprotein 3-beta-glucuronosyltransferase)
- glct-3 (Galactosylgalactosylxylosylprotein 3-beta-glucuronosyltransferase)
- glct-4 (Galactosylgalactosylxylosylprotein 3-beta-glucuronosyltransferase)
- glct-5 (Galactosylgalactosylxylosylprotein 3-beta-glucuronosyltransferase)
- glct-6 (Galactosylgalactosylxylosylprotein 3-beta-glucuronosyltransferase)
- gly-20 (Alpha-1,6-mannosyl-glycoprotein 2-beta-N-acetylglucosaminyltransferase)
- golg-5 (Golgin-84)
- gos-28
- ile-2 (L-type lectin-like domain-containing protein)
- mans-1 (alpha-1,2-Mannosidase)
- nstp-3 (UDP-galactose transporter)
- nstp-5 (UDP-galactose transporter)
- nstp-6 (Nucleotide Sugar TransPorter family)
- nstp-7 (Nucleotide Sugar TransPorter family)
- nstp-8 (Nucleotide Sugar TransPorter family)
- pgap-3 (Post-GPI attachment to proteins factor 3)
- pst-1 (Adenosine 3'-phospho 5'-phosphosulfate transporter 1)
- pst-2 (Adenosine 3'-phospho 5'-phosphosulfate transporter 2)
- sqv-2 (Beta-1,3-galactosyltransferase sqv-2)
- sqv-7 (UDP-sugar transporter sqv-7)
- T03F1.12 (Protein SYS1 homolog)
- T09E11.10 (Hexosyltransferase)
- T09F5.1 (Hexosyltransferase)
- T15D6.5 (Hexosyltransferase)
- ugtp-1 (UDP-galactose translocator 1)
- yif-1 (Protein YIF1)

GO term: Golgi membrane
The lipid bilayer surrounding any of the compartments of the Golgi apparatus.
Identifier: GO:0000139
Synonyms: Golgi apparatus membrane
Parent terms: is a bounding membrane of organelle; part of Golgi apparatus
